Compound: PD231487
Species: Homo sapiens
Database: Probes & Drugs

Targets (5):
- THRB (thyroid hormone receptor beta): biochemical pActivity 6.7
- WNT3A (Wnt family member 3A): cellular pActivity 6.47
- MAPT (microtubule associated protein tau): biochemical pActivity 4.65
- TNKS (tankyrase): biochemical pActivity 6.25
- TNKS2 (tankyrase 2): biochemical pActivity 6.76
